DNA hairpin binding
Mus musculus, Gene Ontology annotations

Binding to a DNA region containing a hairpin. A hairpin structure forms when a DNA strand folds back on itself and intrachain base pairing occurs between inverted repeat sequences.

Identifier: GO:0032448
Parent terms: is a DNA secondary structure binding
Aspect: molecular function
Evidence codes: IEA electronic annotation; ISO sequence orthology

Genes annotated directly (1):
- Nr0b1 (nuclear receptor subfamily 0, group B, member 1): enables, IEA; ISO
